Martinotti cell, Brain
Mus musculus, CellMarker 2.0

Cell Ontology: CL:0000540
Papers: Transcriptional Architecture of Synaptic Communication Delineates GABAergic Neuron Identity. Cell 2017 (PMID 28942923)
Tissue: Brain
Condition: normal

Marker genes (24):
- Adgrb1 (adhesion G protein-coupled receptor B1): reported as Bai1; single-cell sequencing (PMID 28942923)
- Ano3 (anoctamin 3): single-cell sequencing (PMID 28942923)
- Atp2b4 (ATPase, Ca++ transporting, plasma membrane 4): single-cell sequencing (PMID 28942923)
- Capn5 (calpain 5): single-cell sequencing (PMID 28942923)
- Cdh22 (cadherin 22): single-cell sequencing (PMID 28942923)
- Cdh7 (cadherin 7, type 2): single-cell sequencing (PMID 28942923)
- Foxred2 (FAD-dependent oxidoreductase domain containing 2): single-cell sequencing (PMID 28942923)
- Hdac4 (histone deacetylase 4): single-cell sequencing (PMID 28942923)
- Hopx (HOP homeobox): single-cell sequencing (PMID 28942923)
- Hpse (heparanase): single-cell sequencing (PMID 28942923)
- Il34 (interleukin 34): single-cell sequencing (PMID 28942923)
- Kcnk13 (potassium channel, subfamily K, member 13): single-cell sequencing (PMID 28942923)
- Lama4 (laminin, alpha 4): single-cell sequencing (PMID 28942923)
- Lipa (lipase A, lysosomal acid type): single-cell sequencing (PMID 28942923)
- Rasl11a (RAS-like, family 11, member A): single-cell sequencing (PMID 28942923)
- Reln (reelin): single-cell sequencing (PMID 28942923)
- Sgcd (sarcoglycan, delta (dystrophin-associated glycoprotein)): single-cell sequencing (PMID 28942923)
- Sirt4 (sirtuin 4): single-cell sequencing (PMID 28942923)
- Slc30a3 (solute carrier family 30 (zinc transporter), member 3): single-cell sequencing (PMID 28942923)
- Snx8 (sorting nexin 8): single-cell sequencing (PMID 28942923)
- Timp3 (tissue inhibitor of metalloproteinase 3): single-cell sequencing (PMID 28942923)
- Tunar (Tcl1 upstream neural differentiation associated RNA): reported as 2810011L19Rik; single-cell sequencing (PMID 28942923)
- Unc13c (unc-13 homolog C): single-cell sequencing (PMID 28942923)
- Zdhhc18 (zinc finger, DHHC domain containing 18): single-cell sequencing (PMID 28942923)
